Yoon-Bellen neurodevelopmental syndrome
Danio rerio, Alliance of Genome Resources disease annotations

A syndrome characterized by onset in the first decade of highly variable neurodevelopmental phenotypes including global developmental delay, intellectual disability, seizures, hearing and visual problems, and ataxia that has material basis in homozygous or compound heterozygous mutation in the OGDHL gene on chromosome 10q11.23.

Identifier: DOID:0070468
Synonyms: YOBELN
Parent terms: is a autosomal recessive disease; is a intellectual disability; is a syndrome; is a Developmental Disease
Evidence codes: IEA electronic annotation

Associated genes (1):
- ogdha (oxoglutarate dehydrogenase a): implicated via orthology, IEA based on Ogdh1 (Dme)
